Set: Ganglioside GM2 (d18:0/26:0)
Species: Homo sapiens
Database: Harmonizome dataset HMDB Metabolites of Enzymes
Link: http://www.hmdb.ca/metabolites/HMDB11907
Set type: metabolite
Association: protein-metabolite associations by manual literature curation
Measurement: association by literature curation

Genes (44):
- B3GALT4 (beta-1,3-galactosyltransferase 4)
- B3GALT5 (beta-1,3-galactosyltransferase 5)
- B3GNT5 (UDP-GlcNAc:betaGal beta-1,3-N-acetylglucosaminyltransferase 5)
- B4GALNT1 (beta-1,4-N-acetyl-galactosaminyltransferase 1)
- CD1A (CD1a molecule)
- CD1B (CD1b molecule)
- CD1C (CD1c molecule)
- CD1D (CD1d molecule)
- CD1E (CD1e molecule)
- CPTP (ceramide-1-phosphate transfer protein)
- GBA2 (glucosylceramidase beta 2)
- GBGT1 (globoside alpha-1,3-N-acetylgalactosaminyltransferase 1 (FORS blood group))
- GLTP (glycolipid transfer protein)
- GLTPD2 (glycolipid transfer protein domain containing 2)
- GM2A (ganglioside GM2 activator)
- GPAA1 (glycosylphosphatidylinositol anchor attachment 1)
- LBP (lipopolysaccharide binding protein)
- NEU3 (neuraminidase 3)
- NPC2 (NPC intracellular cholesterol transporter 2)
- PIGA (phosphatidylinositol glycan anchor biosynthesis class A)
- PIGB (phosphatidylinositol glycan anchor biosynthesis class B)
- PIGC (phosphatidylinositol glycan anchor biosynthesis class C)
- PIGF (phosphatidylinositol glycan anchor biosynthesis class F)
- PIGG (phosphatidylinositol glycan anchor biosynthesis class G (EMM blood group))
- PIGH (phosphatidylinositol glycan anchor biosynthesis class H)
- PIGK (phosphatidylinositol glycan anchor biosynthesis class K)
- PIGL (phosphatidylinositol glycan anchor biosynthesis class L)
- PIGM (phosphatidylinositol glycan anchor biosynthesis class M)
- PIGN (phosphatidylinositol glycan anchor biosynthesis class N)
- PIGO (phosphatidylinositol glycan anchor biosynthesis class O)
- PIGP (phosphatidylinositol glycan anchor biosynthesis class P)
- PIGQ (phosphatidylinositol glycan anchor biosynthesis class Q)
- PIGS (phosphatidylinositol glycan anchor biosynthesis class S)
- PIGT (phosphatidylinositol glycan anchor biosynthesis class T)
- PIGU (phosphatidylinositol glycan anchor biosynthesis class U)
- PIGV (phosphatidylinositol glycan anchor biosynthesis class V)
- PIGW (phosphatidylinositol glycan anchor biosynthesis class W)
- PIGX (phosphatidylinositol glycan anchor biosynthesis class X)
- PIGY (phosphatidylinositol glycan anchor biosynthesis class Y)
- PIGZ (phosphatidylinositol glycan anchor biosynthesis class Z (Gwada blood group))
- PLEKHA8 (pleckstrin homology domain containing A8)
- PLEKHA8P1 (pleckstrin homology domain containing A8 pseudogene 1)
- ST3GAL5 (ST3 beta-galactoside alpha-2,3-sialyltransferase 5)
- ST8SIA1 (ST8 alpha-N-acetyl-neuraminide alpha-2,8-sialyltransferase 1)
